SATB1 mouse (SATB1)
Homo sapiens, Harmonizome dataset NURSA Protein Complexes

Set type: protein complex
Association: protein-protein complex associations by identification of protein in complex recovered using IP-MS
Measurement: protein complex by immuno-precipitation followed by mass spectrometry

Genes (504):
ABCF1, ACTA1, ACTB, ACTBL2, ACTC1, ACTL6A, ACTN4, ACTR2, ADIRF, AGR2, AGTPBP1, AHCY, AHNAK, ALDOA, ALYREF, ANXA1, ANXA2, ANXA3, ANXA5, ANXA6, AP2B1, AP3S1, ARCN1, ARF1, ARF4,
ARF6, ARFGAP1, ARFGAP2, ARFGAP3, ARFIP1, ARHGAP19, ARHGAP29, ARHGEF10L, ARHGEF2, ARL1, ARL8B, ARPC1B, ARPC4, ATAT1, ATG3, BCAP31, BUB3, BYSL, CALM3, CALR, CAND1, CAPN1, CAPNS1, CAPRIN1, CAPZA1,
CAPZA2, CAPZB, CBX3, CCAR1, CCDC6, CCT2, CCT7, CCT8, CDC42EP4, CDC5L, CDSN, CENPM, CEP44, CFL1, CKAP5, CLASP1, CLASP2, CLIC1, CLINT1, CLTC, CLTCL1, CNN2, CNN3, CNOT1, CNOT12,
CNOT2, CNOT7, CNOT9, COPA, COPB2, COPZ1, CORO1B, CPSF6, CRBN, CRMP1, CSTB, CTTN, CUTA, CYFIP1, DCD, DDB1, DDX17, DDX21, DDX23, DDX3X, DDX3Y, DDX46, DDX5, DDX52, DEK,
DHX9, DIAPH3, DIDO1, DNAJA1, DNTTIP1, DPYSL2, DSG1, ECT2, EEF1A1, EEF1A2, EEF1B2P3, EEF1D, EEF1G, EEF2, EFTUD2, EIF2S1, EIF4A2, EIF4A3, EIF4G1, EIF4H, EIF5B, EIF6, ELAVL1, ELOB, ELOC,
ENO1, ETF1, EXOSC1, EXOSC10, EXOSC2, EXOSC6, EZR, FEN1, FHL2, FKBP15, FKBP3, FKBP4, FLII, FLNA, FLNB, FLYWCH2, FUBP1, FUS, G3BP1, GAPDH, GATAD2B, GDI2, GOLGA4, GOLGA5, GOT1,
GPI, GRB10, GSK3A, GSTM2, GSTM3, GSTP1, GTF2I, GTF3C3, H1-1, H2AC8, HCFC1, HDAC1, HDLBP, HK1, HLTF, HMGA1, HNRNPA0, HNRNPA1, HNRNPA2B1, HNRNPA3, HNRNPAB, HNRNPD, HNRNPDL, HNRNPF, HNRNPK,
HNRNPL, HNRNPM, HNRNPR, HNRNPU, HSD17B4, HSP90AA1, HSP90AB1, HSP90B1, HSPA1B, HSPA1L, HSPA4, HSPA5, HSPA6, HSPA8, HSPA9, HSPB1, HSPE1, ILF2, ILF3, IQGAP1, IRAK3, JPT2, KHDRBS1, KHSRP, KIF23,
KIF2C, KIFC1, KLHL11, KPNB1, LARS1, LASP1, LDHA, LDHB, LDLRAP1, LGALS1, LIG3, LIMA1, LMNA, LMO7, LRRFIP1, LSM4, LUC7L3, MAD1L1, MAP1B, MARS1, MATR3, MDC1, MED21, MED4, MGP,
MKI67, MORC3, MPHOSPH6, MPRIP, MSN, MTA1, MTA2, MTREX, MVP, MYH10, MYH14, MYH9, MYL12A, MYL6, MYL9, MYO1C, MYO5A, MYO6, NACA, NAT10, NCOA3, NDE1, NFIA, NFIC, NHERF1,
NHP2, NME1, NOLC1, NONO, NPM1, NUCLEOLIN, NUDT21, NUMA1, OBSCN, P4HB, PA2G4, PARP1, PATL1, PAWR, PBRM1, PCBP1, PCBP2, PCMT1, PCMTD1, PCNA, PDAP1, PDIA3, PDXDC1, PEBP1, PFN1,
PGK1, PICALM, PKM, PLIN3, PNO1, POLDIP3, POLR1A, POLR1G, POP1, PPIA, PPIAL4A, PPIB, PPIL4, PPP1CC, PPP1R12A, PPP1R12C, PPP2CA, PRDX1, PRDX2, PRPF19, PRPF40A, PRPF6, PRRC2A, PRRC2C, PSMA7,
PSMB1, PSMB2, PSMB3, PSMD2, PSMD3, PSME3, PTBP1, PUF60, PUM3, RAB14, RAB18, RAB1B, RAB2A, RAB33B, RAB35, RAB5C, RACGAP1, RAD23B, RAD50, RAI14, RAN, RARS1, RAVER1, RBM10, RBM15,
RBM17, RBM25, RBM39, RBMXL1, RFC1, RFC2, RFC3, RFC4, RFC5, RIF1, RPL10, RPL11, RPL13, RPL14, RPL18, RPL18P4, RPL19, RPL21, RPL22, RPL23A, RPL24, RPL27, RPL31, RPL4, RPL7,
RPL7A, RPLP0, RPLP1, RPLP2, RPRD1B, RPRD2, RPS13, RPS14, RPS16, RPS18, RPS19, RPS25, RPS27A, RPS28, RPS3, RPS4X, RPS4Y1, RPS6, RPS7, RPS8, RPSA, RRBP1, RRM2, RRP12, RSBN1L,
RSRC2, RTN4, RTRAF, RUVBL1, RUVBL2, S100A10, S100A7, SAFB, SAFB2, SAR1A, SAR1B, SARNP, SATB1, SCYL2, SDCBP, SEC16A, SEC31A, SEPTIN2, SEPTIN7, SEPTIN8, SEPTIN9, SET, SF3B1, SF3B2, SF3B3,
SF3B4, SF3B6, SFPQ, SHOC2, SKP1, SMARCA1, SMARCA4, SMARCC2, SNCG, SND1, SNRPA, SNRPA1, SNRPD1, SNRPD2, SNRPD3, SNRPE, SNRPG, SNRPN, SNU13, SPAG5, SPECC1L, SPTAN1, SPTBN1, SQSTM1, SRP14,
SRP19, SRP54, SRP68, SRP72, SRRM2, SRSF7, STIP1, SUB1, SUMO4, SVIL, SYAP1, SYMPK, SYNCRIP, TAF15, TAGLN2, TAGLN3, TARDBP, TCERG1, TCOF1, TCP1, TFRC, TIMM44, TJP2, TKFC, TKT,
TLN1, TMEM263, TMF1, TMOD3, TMPO, TOP1, TOP2A, TOP2B, TOX4, TPD52L2, TPI1, TPM1, TPM3, TPM4, TPT1, TRIM28, TRIP11, TRIR, TRPS1, TSEN34, TSEN54, TUBA1B, TUBA3E, TUBB, TUBB4B,
TUBB6, TXN, U2AF1, U2AF2, UACA, UBA1, UBAP2L, UBE2N, UBP1, UFD1, VARS1, VAT1, VCP, VIM, VPS13C, VPS35, VRK1, WTAP, XRCC5, XRCC6, YBX1, YKT6, YLPM1, YTHDF3, YWHAB,
YWHAE, YWHAG, YWHAQ, YWHAZ
